Gene list: rdna
Species: Homo sapiens
Database: Harmonizome dataset GeneRIF Biological Term Annotations
Set type: biological term
Association: gene-biological term associations from literature-supported statements describing functions of genes
Measurement: association by literature curation

Genes (26):
POLR1B PHF8 POLR1A NPM1 SPIN1 TCOF1 KDM2A MACROH2A1 C6orf89 ANG RUVBL1 SUV39H1 MYC SIRT1 MUS81 PELP1 PHF2 DICER1 UBTF RASL11A SIRT7 BLM TLR9 SMARCA5 ALKBH2
CTCF
